Organism: Dictyostelium discoideum
Source: Gene Ontology annotations
Aspect: molecular function
Evidence codes: IBA biological aspect of ancestor; ISS sequence or structural similarity

Genes annotated directly (4):
- DDB_G0272016 (hypothetical protein): enables, IBA
- DDB_G0284369 (DUF298 family protein): enables, IBA
- DDB_G0290025 (hypothetical protein): enables, IBA
- ube2m (NEDD8-conjugating enzyme): enables, ISS; IBA

GO term: NEDD8 transferase activity
Catalysis of the transfer of NEDD8 from one protein to another via the reaction X-NEDD8 + Y = Y-NEDD8 + X, where both X-NEDD8 and Y-NEDD8 are covalent linkages.
Identifier: GO:0019788
Parent terms: is a ubiquitin-like protein transferase activity
Child terms with annotated genes: NEDD8 conjugating enzyme activity (1)
